Organism: Homo sapiens
Source: GenCC gene-disease validity submissions

Genes (1):
- RUNX2 (RUNX family transcription factor 2): moderate (autosomal dominant, Ambry Genetics); strong (autosomal dominant, Labcorp Genetics (formerly Invitae)) PMID:16838304 PMID:20683987; supportive (autosomal dominant, Orphanet) PMID:23290074

Disease: metaphyseal dysplasia-maxillary hypoplasia-brachydacty syndrome
Identifier: MONDO:0007984
